Organism: Xenopus laevis
Source: Alliance of Genome Resources disease annotations
Evidence codes: IEA electronic annotation

Associated genes (2):
- hpd.L (4-hydroxyphenylpyruvate dioxygenase L homeolog): implicated via orthology, IEA based on HPD (Hsa)
- hpd.S (4-hydroxyphenylpyruvate dioxygenase S homeolog): implicated via orthology, IEA based on HPD (Hsa)

Disease: hawkinsinuria
An amino acid metabolic disorder characterized by a defect in tyrosine metabolism with transient metabolic acidosis and tyrosinemia that improves with a phenylalanine and tyrosine restricted diet and presence of the hawksin metabolite in the urine throughout life that has material basis in heterozygous mutation in HPD on chromosome 12q24.31.
Identifier: DOID:0111362
Synonyms: 4-alpha-hydroxyphenylpyruvate hydroxylase deficiency; 4-HPPD deficiency; 4-hydroxyphenylpyruvic acid dioxygenase deficiency
Parent terms: is a autosomal dominant disease; is a tyrosinemia
